CERS3 (Homo sapiens): relations recorded in curated interaction databases

CERS3 interacts with A2ML1 (BioGRID) [PMID 33961781]; AKR1B10 (BioGRID) [PMID 33961781]; ANXA8 (BioGRID) [PMID 33961781]; ATP6V0C (BioGRID) [PMID 33961781]; C3 (BioGRID) [PMID 33961781]; CALML5 (BioGRID) [PMID 33961781]; CBR1 (BioGRID) [PMID 33961781]; DSC2 (BioGRID) [PMID 33961781]; DSG3 (BioGRID) [PMID 33961781]; EPPK1 (BioGRID) [PMID 33961781]; EVPL (BioGRID) [PMID 33961781]; FGA (BioGRID) [PMID 33961781]; FGB (BioGRID) [PMID 33961781]; FGG (BioGRID) [PMID 33961781]; GM2A (BioGRID) [PMID 33961781]; HMGCS1 (BioGRID) [PMID 33961781]; HMOX1 (BioGRID) [PMID 33961781]; IGHM (BioGRID) [PMID 33961781]; IL36A (BioGRID) [PMID 33961781]; IL36G (BioGRID) [PMID 33961781]; IL36RN (BioGRID) [PMID 33961781]; IVL (BioGRID) [PMID 33961781]; KLK10 (BioGRID) [PMID 33961781]; KLK6 (BioGRID) [PMID 33961781]; LCN2 (BioGRID) [PMID 33961781].
CERS3 interacts with LGALS7 (BioGRID) [PMID 33961781]; LGALS7B (BioGRID) [PMID 33961781]; MBNL1 (BioGRID) [PMID 33961781]; NAGK (BioGRID) [PMID 33961781]; NDRG1 (BioGRID) [PMID 33961781]; NEFH (BioGRID) [PMID 33961781]; NEU1 (IntAct/BioGRID) [PMID 32296183]; OR2A4 (BioGRID) [PMID 33961781]; ORMDL3 (IntAct/BioGRID) [PMID 32296183]; PCBD2 (IntAct/BioGRID) [PMID 32296183]; PHF11 (BioGRID) [PMID 33961781]; PLA2G4D (BioGRID) [PMID 33961781]; PPP2R2B (BioGRID) [PMID 33961781]; PPP2R5A (BioGRID) [PMID 33961781]; PPP2R5B (BioGRID) [PMID 33961781]; PPP2R5C (BioGRID) [PMID 33961781]; PPP2R5D (BioGRID) [PMID 33961781]; PSMD10 (BioGRID) [PMID 33961781]; PTPRE (BioGRID) [PMID 27432908]; QSOX1 (BioGRID) [PMID 33961781]; RAB1A (BioGRID) [PMID 33961781]; S100A2 (BioGRID) [PMID 33961781]; S100A7A (BioGRID) [PMID 33961781]; SERPINB13 (BioGRID) [PMID 33961781]; SERPINB3 (BioGRID) [PMID 33961781].
CERS3 interacts with SERPINB4 (BioGRID) [PMID 33961781]; SLC29A2 (IntAct/BioGRID) [PMID 32296183]; SLC39A9 (IntAct/BioGRID) [PMID 32296183]; SSUH2 (BioGRID) [PMID 33961781]; SULT2B1 (BioGRID) [PMID 33961781]; TREX2 (BioGRID) [PMID 33961781]; TRIM29 (BioGRID) [PMID 33961781]; TYMP (BioGRID) [PMID 33961781]; VIM (BioGRID) [PMID 33961781]; VMA21 (BioGRID) [PMID 33961781].